Hailey-Hailey disease
Homo sapiens, Rat Genome Database disease ontology annotations

A pemphigus that is characterized by recurring blistering most commonly occurring in the folds of the skin, particularly the groin and axillary regions, and has material basis in mutations in the ATP2C1 gene that result in loss of adhesion within the skin. Other sites of the body, such as the neck, perianal, and submammary regions, may likewise be affected.

Identifier: DOID:0050429
Synonyms: ATP2C1-RELATED CONDITION; ATP2C1-RELATED DISORDERS; BCPM; benign chronic pemphigus; benign familial pemphigus; familial benign chronic pemphigus
Parent terms: is a autosomal dominant disease; is a Genetic Skin Diseases; is a pemphigus
Evidence codes: EXP inferred from experiment; IAGP association of genotype and phenotype

Genes annotated directly (1):
- ATP2C1 (ATPase secretory pathway Ca2+ transporting 1): EXP from CTD PMID:11450592; IAGP from ClinVar; IAGP from OMIM; 5 more
